# AUDA

Organism: Homo sapiens
Source: DSigDB
Evidence: ChEMBL activity

Targets (1):
- EPHX2 (epoxide hydrolase 2)
